GO term: cyanamide metabolic process
Species: Saccharomyces cerevisiae S288C
Database: Gene Ontology annotations
Description: The chemical reactions and pathways involving cyanamide, NCNH2, a cyanide compound which has been used as a fertilizer, defoliant and in many manufacturing processes. It often occurs as the calcium salt, sometimes also referred to as cyanamide. The citrated calcium salt is used in the treatment of alcoholism.
Identifier: GO:0018890
Synonyms: cyanamide metabolism
Parent terms: is a xenobiotic metabolic process; is a nitrile metabolic process
Aspect: biological process
Evidence codes: IEA electronic annotation; IMP mutant phenotype; ISS sequence or structural similarity

Genes annotated directly (3):
- DDI2 (cyanamide hydratase): involved in, IMP PMID:25847245; IEA
- DDI3 (cyanamide hydratase): involved in, IMP PMID:25847245; ISS; IEA
- FZF1 (Fzf1p): involved in, IMP PMID:35809138
